genotoxicity
Homo sapiens, Harmonizome dataset GeneRIF Biological Term Annotations

Set type: biological term
Association: gene-biological term associations from literature-supported statements describing functions of genes
Measurement: association by literature curation

Genes (27):
- ADH5 (alcohol dehydrogenase 5 (class III), chi polypeptide)
- APOBEC3A (apolipoprotein B mRNA editing enzyme catalytic subunit 3A)
- BMI1 (BMI1 proto-oncogene, polycomb ring finger)
- CTSD (cathepsin D)
- CXCL12 (C-X-C motif chemokine ligand 12)
- CYP1B1 (cytochrome P450 family 1 subfamily B member 1)
- CYP3A4 (cytochrome P450 family 3 subfamily A member 4)
- CYP7A1 (cytochrome P450 family 7 subfamily A member 1)
- DDB2 (damage specific DNA binding protein 2)
- GADD45A (growth arrest and DNA damage inducible alpha)
- MDM2 (MDM2 proto-oncogene)
- NAT1 (N-acetyltransferase 1)
- NAT10 (N-acetyltransferase 10)
- NFE2L2 (NFE2 like bZIP transcription factor 2)
- NQO1 (NAD(P)H quinone dehydrogenase 1)
- OLFM4 (olfactomedin 4)
- PLK2 (polo like kinase 2)
- POLH (DNA polymerase eta)
- POLK (DNA polymerase kappa)
- PRKN (parkin RBR E3 ubiquitin protein ligase)
- REV1 (REV1 DNA directed polymerase)
- RORA (RAR related orphan receptor A)
- TP53 (tumor protein p53)
- XPA (XPA, DNA damage recognition and repair factor)
- XPC (XPC complex subunit, DNA damage recognition and repair factor)
- XRCC1 (X-ray repair cross complementing 1)
- XRCC3 (X-ray repair cross complementing 3)
